# ERCC8 (ERCC excision repair 8, CSA ubiquitin ligase complex subunit)

Organism: Homo sapiens
Source: TransmiR v3, ChIP-seq

Level 1: binding at a predicted promoter (10):
hsa-mir-1284, hsa-mir-130b, hsa-mir-301b, hsa-mir-3921, hsa-mir-4485, hsa-mir-4638, hsa-mir-4671, hsa-mir-508, hsa-mir-7978, hsa-mir-8083

Level 2: binding at a promoter supported by high-throughput data (1):
hsa-mir-6866
